Organism: Gallus gallus
Source: Gene Ontology annotations
Aspect: biological process
Evidence codes: IEA electronic annotation

Genes annotated directly (1):
- TGFB2 (transforming growth factor beta 2): involved in, IEA

Further genes annotated to more specific terms (4):
ACTA2, CD34, NOTCH1, OSR1

GO term: pericyte cell differentiation
The process in which a relatively unspecialized cell acquires the specialized features of a pericyte cell.
Identifier: GO:1904238
Parent terms: is a cell differentiation
Child terms with annotated genes: mesangial cell differentiation (4)
